Organism: Drosophila melanogaster
Source: Alliance of Genome Resources disease annotations
Evidence codes: IEA electronic annotation

Associated genes (8):
- Chd3 (Chd3): marker via orthology, IEA based on Chd3 (Rno)
- Hrb87F (Heterogeneous nuclear ribonucleoprotein at 87F): marker via orthology, IEA based on Hnrnpa2b1 (Rno)
- Hrb98DE (Heterogeneous nuclear ribonucleoprotein at 98DE): marker via orthology, IEA based on Hnrnpa2b1 (Rno)
- Mi-2 (Mi-2): marker via orthology, IEA based on Chd3 (Rno)
- Myc (Myc): implicated via orthology, IEA based on MYC (Hsa), Myc (Mmu)
- Pvr (PDGF- and VEGF-receptor related): implicated via orthology, IEA based on KDR (Hsa)
- Raf (Raf oncogene): marker via orthology, IEA based on Raf1 (Rno)
- Ras85D (Ras oncogene at 85D): implicated via orthology, IEA based on Kras (Mmu)

Further genes annotated to more specific terms (90):
Acer, agt, Akt, Ance, Ance-2, Ance-3, Ance-4, Ance-5, AnxB10, AnxB9, awd, babo, bsk, Btnd, Calr, CCKLR-17D1, CCKLR-17D3, Cdk4, CG31482, CG32750, CG32751, CG3355, CG4613, CycD, CycE,
Dad, Dsor1, E2f1, eEF5, gig, Got1, GstT1, GstT2, GstT3, GstT4, HDAC1, Hml, hop, Hsc70-1, Hsc70-4, InR, Kdm2, l(2)k09022, Mcm7, Med, Meltrin, Mnn1, Muc11A, Muc12Ea, nec,
Nrg, p53, Pc, Pi3K21B, Pld, Psc, Psi, Ptp10D, Ptp4E, Rac1, Rac2, Rala, Rel, rl, Rlip, Sce, smo, Smox, sn, Spn27A, Spn28B, Spn28Da, Spn28Db, Spn28Dc, Spn28F,
Spn31A, Spn38F, Spn42Dd, Spn43Aa, Spn47C, Spn53F, Spn55B, Spn88Ea, Spn88Eb, Src42A, toy, Tsp, usp, vanin-like, Vhl

Disease: pancreatic carcinoma
A pancreas cancer that derives from epithelial cells located in the exocrine pancreas.
Identifier: DOID:4905
Synonyms: carcinoma of pancreas; exocrine pancreas carcinoma; pancreatic acinar carcinoma
Parent terms: is a malignant exocrine pancreas neoplasm; is a carcinoma
Child terms with annotated genes: pancreatic ductal carcinoma (79); pancreatic adenocarcinoma (41); pancreatic solid pseudopapillary carcinoma (1)
